# UDP-glucuronate transmembrane transporter activity

Organism: Bos taurus
Source: Gene Ontology annotations
Aspect: molecular function
Evidence codes: IBA biological aspect of ancestor

Enables the transfer of a UDP-glucuronic acid from one side of a membrane to the other. UDP-glucuronic acid is a substance composed of glucuronic acid in glycosidic linkage with uridine diphosphate.

Genes annotated directly (1):
- SLC35D1 (solute carrier family 35 member D1): enables, IBA

Identifier: GO:0005461
Synonyms: UDP-glucuronic acid transmembrane transporter activity
Parent terms: is a pyrimidine nucleotide-sugar transmembrane transporter activity; is a carboxylic acid transmembrane transporter activity
